Relations of Homo sapiens PKD2L1 in MSigDB transcription factor motif sets, through Pathway Commons

PKD2L1 has its expression controlled by MYOD1; NHLH1; REPIN1; TCF3; UBP1.